IM-95
Homo sapiens, Harmonizome dataset Klijn et al., Nat. Biotechnol., 2015 Cell Line Gene Expression Profiles

cell line derived from stomach (Cancer Cell Line Encyclopedia)

Set type: cell line
Association: gene-cell line associations by differential expression of gene across cell lines
Measurement: gene expression by RNA-seq

High expression (1255):
TNFSF9, THAP5, TCP11L2, CTH, GFPT1, TRIM25, EPHB4, PECR, MIR3614, SLC3A2, SPTBN1, UST, BCL7B, AKAP1, ERV3-1, MIER3, HPSE, AP1AR, CAMTA2, FOXK1, NOTCH4, GSKIP, ZFAND1, MIA2, GCOM1,
ERN2, SCAMP1-AS1, SGPP2, CATSPER3, TNFRSF10A, FCHO2, ABHD17C, ELP3, AHR, PTPN12, AXDND1, SDCBP2, CATSPERZ, C8G, ALOX12B, TBL2, LOC100132731, RAB33B, TTLL9, CASK, PPARA, SLC9A1, TNFRSF10B, CDNF, RBM47,
LRRC56, SLC67A2, NPC1L1, MST1, CLDN7, SOCS6, NT5C3A, PPP2R2A, KLF4, LCOR, SEPSECS, CARMIL1, CCNP, SMIM15, SNORC, TMBIM1, SNORD49B, EAF1, CLCN3, ACRBP, KLF3, WASL, LRRFIP1, SNX13, SLC39A5,
UFSP1, ALAS1, BAIAP2L1, LOC100129484, TOM1L1, SLC33A1, SBDS, PGGT1B, KIAA1549, DCTN6, ASAH2B, USP3, RDH12, MFSD6, LPAR5, SELENOS, FBXO25, PYGB, MYO5B, ENTPD6, PTPRH, CYSTM1, MCU, SUMF2, HLCS,
CD55, SLC44A4, LOC401068, CMTR2, MCIDAS, LIN54, HSPA9, PLS1, MRRF, PPTC7, SLC7A11, ATP8B5P, TOB2, FKBP1A-SDCBP2, PPP1R36, ITPK1, LGALS4, PER2, NARS1, CCDC174, ZNF252P-AS1, SNHG29, TCEA1, SPATA1, SLC7A11-AS1,
TMEM179B, AIMP2, ZNF252P, GPR108, ICA1, ATG9B, FOXO1, ZNF562, KLF3-AS1, TUBE1, TIGD2, MBOAT1, ATP6V1E2, NFXL1, TMEM220, GCC1, ZBTB8A, PPP3CA-DT, IDNK, EPS8, INPP1, DNAJB14, SLC7A1, AHCYL2, LINC01816,
AMN, PFKFB2, UFL1, SLC31A1, FHL2, GAREM1, PPP1R15B, OGFRP1, SLC35A3, MPST, NRSN2-AS1, LDLR, PSD3, POR, NBR2, FRK, ABHD14A-ACY1, NPAS2, SH2D4A, HKDC1, DHRS4-AS1, LOC730081, EXOC1, ACY1, SLC30A5,
PCK2, AGAP1, LMTK2, PIPOX, ZMYND12, METAP1, LAGE3P1, STK39, FLNB, VESTAR, OSBP, LOC440028, SLC45A4, COQ2, PROSER1, ZBTB7A, CRYL1, SARS1, SSR1, RBCK1, MRPS16, LRRC73, C10orf143, RBM22, SIAE,
MIP, VPS37A, ABHD18, RPL23AP53, SLC44A1, FBXO16, TKTL1, IDH1, GOT1, RP9, USP46-DT, KLHL35, SLC39A14, CAPN5, C5, CES2, ACER2, LARP1B, BOLA2B, SPCS2P4, DNAJA3, MISP, MOB3B, CYP3A5, TMEM45B,
USP3-AS1, QNG1, DGKE, PPP1R15A, GTPBP2, TTC38, TMEM102, WEE2-AS1, THAP1, LOC728323, CHAC1, GJD3, RPAP2, GLTPD2, ETFDH, DNAJC15, BCL6B, SCFD1, MPL, TMEM184C, WARS2, SDHAF3, PEX7, CRADD, PEX11G,
TMC7, JOSD1, LMBRD1, ATG2B, TNFRSF11A, AMMECR1L, ARG2, RILP, USP8, NOSTRIN, ZNF561, GTPBP10, SFMBT1, SLC27A4, TST, LOC100507501, PMM2, ATE1, MSRA, TMEM39A, ACO2, INO80, C2, CBX4, LINC01144,
CALCOCO2, SPIRE2, ASCC1, FLNB-AS1, DNAJB9, ZFAS1, LYG1, C4orf36, BTBD9, ELOVL7, EP300, AK7, ADM2, GRAMD1B, RSPH1, EIF4EBP3, ZNF438, TRIM2, RREB1, LAMP3, LDHD, LHFPL2, LOC100652972, LINC01023, TMEM41B,
LOC284837, DNAJC16, IBTK, COPG1, BKGD, NOS3, F2RL1, VIPR1, TTC39B, HSPA5, BEST1, ZFP36L2, SLC30A7, TRIB3, LAMB3, LAD1, NCOR1, LOC100287896, TMEM139, TIGD5, GARIN1A, METTL27, SLK, EDF1, HYAL1,
IDE, ADGRE5, FSCN2, MAP1LC3B2, GPR35, SERPINB8, UFM1, NDUFB9, GSDMB, LINC01588, MIR3654, TRIB1, GDPD3, TYW5, CHTOP, FAM91A1, ATP2B1, ANKRD13C-DT, ACE, VAPA, SEC23B, ASNS, EPC1, SNX9, DNAAF4-CCPG1,
TMEM38B, WDR45, CCNI2, PLLP, SRRM2-AS1, SIM2, FOXN2, INO80C, MSH4, PPIL6, TMEM68, FGD4, CAAP1, MIR4469, SARAF, PSAT1, RHOF, NUP50-DT, TMEM168, PAQR8, GLG1, EPB41L4A-AS1, SEL1L, CCPG1, THAP9-AS1,
PRRG2, MST1R, TMEM238, DUSP11, PNPLA8, RDH11, SLC16A1, USP43, SRI, HYOU1, BATF2, POFUT3, ASPRV1, TSLIG2, PLCD3, ZNF702P, TCAIM, NOXRED1, HIPK3, OCLN, SH3BGRL2, MAPK8, LOC100288846, CEBPD, RTCA,
ANK1, PLAC8, ABTB1, GALNT1, TTI2, TRAK1, GMDS, NFE2L2, ABCC3, MIR564, GUCY2C, TLN2, RPL22L1, ARL5B, ATG5, RNF41, SNHG15, TMEM120B, CANX, ARHGAP12, SESN2, ZNF664, PLPBP, NOXO1, DYNLT4,
SPRYD3, CAGE1, PTER, TRIM35, SERINC5, MYO1E, GSTM3, ZCCHC8, CTBP2, TNK1, ISCU, TWF1, MAP2K3, SLC25A23, PRAG1, SEC24D, ARF6, PARP3, PCBP1-AS1, PPP3CA, HSBP1L1, KCTD1, LINC03040, PKDREJ, GDF15,
CDKN1A, PLEKHG1, GUSB, LOC100506325, SLC35B3, SNORD15A, ANKRA2, STXBP3, MDM2, OVGP1, SYPL1, FBXL5, TPK1, SH3RF1, TNFRSF10A-DT, SLC35G1, ETV7, GDPGP1, SNORD24, DUS4L, SNORD89, SLC37A3, TNXB, PLRG1, BAIAP2L2,
RNF149, EFNA2, TMEM253, FEM1C, ANO6, SNHG32, IQANK1, CYB5D2, MYO5C, ARRDC3-AS1, CCDC25, ARFIP1, PSPH, C9orf152, ZNF674, TMEM170A, MRPS10, ACTL10, TRIM24, VPS4B, BCAT1, AGPS, MTF1, SRD5A3, TMEM87B,
TMEM140, CEBPG, NFIL3, TMEM106B, FUT2, HBEGF, CYB5D1, MYCL, VILL, TRMT10A, CDS1, TACR2, SCARNA17, MOCOS, BBC3, TNRC18, ACVR2A, SLC12A9, MAFF, LURAP1L, FABP6, EEF1B2, C1orf226, PVR, ZNF398,
PARD3B, LYPLA1, DDIT3, DDR1, EPB41L4B, CAPZA2, ERLEC1, TENT5A, KLF5, SLC25A45, PLEKHA1, ARHGAP42, UBXN2B, SC5D, RABGEF1, BHLHE41, EPB41L1, GPBP1L1, NUB1, TIRAP, ASPHD2, POLR3H, SNHG5, SLC38A2, GRB10,
AARS1, URGCP, FKBP9, PPIL4, PRKAR2A, LOC100129924, TMEM87A, CYP2S1, KICS2, DNAI4, TSSK6, CYP20A1, CBX8, NRARP, SPPL2A, SLC6A9, PSEN1, ITGB4, SPATA6L, PHKG1, MFHAS1, MFSD2A, LONP1, GARS1, HERPUD2,
TFIP11, POC1B-GALNT4, ZBED3, TAX1BP1, TMF1, MTHFD2L, GAN, SLC10A5, GULP1, NPIPA5, CA13, LDHAL6A, ADPRM, BTG1, CYP1A1, SNTB1, MICU1, MIR4315-1, GALNT4, UEVLD, BICRAL, TRIM4, ZSCAN12P1, ITPKA, GRPEL2,
TIGAR, LOC100288842, ZNF440, C11orf71, CEMIP, MTDH, LOC100507306, FZD5, GNAT2, CSTB, TADA2B, ALG2, PARD6B, SLC43A1, ANKMY2, RPL13AP5, CAPN12, USO1, PIERCE2, DDIT4, KIF13B, UNC5B, PDCD6IP, TVP23B, SERINC2,
MTHFR, CMA1, MPZL3, ZNRF2, SLC18B1, ATP6AP1L, RAB5A, LZTFL1, MGC72080, YTHDF3, VGLL4, AOPEP, SRPRA, CEACAM1, DRAM2, ORMDL2, PMS2CL, EIF2B2, DQX1, CCNH, AGPAT2, PRO0611, LOC100506499, RP9P, ANKRD11,
PEX12, DNM2, OSBP2, HINT2, NSUN5, CIDEC, YARS1, CFL1P1, DCAF4, VEGFA, SLC49A4, IARS1, PREP, SCYL2, SAMD12, BOLA1, MED13L, SP1, AQP1, OTUD1, NDUFV3, LOC100507577, KCNQ1, CCDC186, GCAT,
ELP5, GORASP2, HDHD3, BCL2L1, TACC2, RSL24D1, TMEM127, INO80D, EPPK1, PRDM11, FAM169A, MMADHC, LY6G5C, ATXN7L1, CARS1, CDC14A, MTMR9, UBE2MP1, GIN1, EEF1G, ASL, LRRC1, ITGA6, PAFAH2, REEP4,
MARK2, KRCC1, LOC100507507, C1QBP, GOSR1, ADIPOR2, AFTPH, TMCO4, CHRAC1, LMTK1, PIK3CB, SETD9, SLC1A5, GSK3A, WDR45B, NOXA1, GSAP, TBC1D8B, EPHA2, ZBED5-AS1, LOC100129033, MYO1B, MTFP1, STX5, TWNK,
CIB1, SNORD1C, RETSAT, PSD4, SERP1, RBM41, IQGAP2, FA2H, MTFR1, LYSMD3, FHIP1B, PDE12, TMTC2, COPB1, THEM6, PITPNM3, GOLPH3L, MXD1, STN1, AGO2, BUD31, CNOT4, AEN, BRI3, CARM1,
ZKSCAN8P1, CPT2, GSR, CDHR5, YIPF2, MORC3, LCA5L, STXBP2, JDP2, PYROXD1, GPD1, ZNF425, SMAGP, LOC100272217, SLX4IP, NHSL3, RNF111, CLDN12, SIAH1, SLC35E1, ARHGAP39, GAS5, MAGIX, AZIN1, PGLS,
FHAD1, WNT9A, FYRD1, ZFP69B, ZC2HC1C, CPS1, AIFM2, TMX2, LOC100128979, RUNDC1, ALDH8A1, TMEM135, ERN1, PTCD1, SNORA26, SEC24B, SSPN, TSTD3P, OAS1, GTF2B, ATP9B, SEMA4G, NCK1, SYS1-DBNDD2, SPIDR,
CDCP1, DDAH1, SDCBP2-AS1, MIR4720, MLST8, TMED1, NUDT18, C8orf82, CPLANE2, PLBD1, FLJ21408, RPL8, TMC4, IQCH-AS1, LOC100131691, YRDC, SERAC1, MAP2K6, MIR4258, COX5B, VMO1, IFI35, PDSS2, DGAT1, LRATD2,
SLC39A9, LAMTOR3, SNHG8, PIK3C2A, KLHL28, SEPHS2, TMCC3, VDR, FAM81A, CCNO, BAG4, TNFRSF10D, RAB14, E2F5, SLMAP, RAB1A, ZFYVE28, SLC38A1, WDR20, EPC2, F12, FAAH, RRM2B, HEXIM2, S100A14,
LINC00265, DGKH, CNIH1, SMIM19, LAMA3, LOC648771, GMCL1, CHMP2B, PEX39, BMERB1, NLRP9, TIMM44, SLC36A1, EFNB1, UBLCP1, ANXA3, FAM171B, CSNK2A1, CHMP5, LOC100506207, KDM4A, KLHL2, CDC37L1, PPP1R10, CCT6A3P,
TMEM164, ZBED8L, COX6A1, MARF1, PABIR1, LATS1, LRPPRC, CCT6B, GET4, ZDHHC14, TOP1, ZNF800, DGKQ, ATAD3C, CASC2, TMEM184A, PTP4A1, CSNK1G3, CDC42EP1, SYNJ2BP, FOXD2, STBD1, ECI1, RAP1GAP2, PPP2CB,
SCARB2, ZNF117, TRABD2A, TMEM62, B3GALNT2, MAPK6, ARHGEF16, CDKL1, NUDT4B, COG5, VPS37C, PRELID3B, PNPLA2, ZNF786, DNAH5, MAP1LC3B, NAGS, CSNK2A3, NDUFA6, CREBBP, DUSP4, MATCAP2, MT-TP, LOC100506804, KCNK6,
SLC35C1, SMPD3, LOC401127, STT3A, CHMP7, SBDSP1, CCNB1IP1, SRC, SOS1, FAM13B, LINC00910, ZNF770, LOC284023, ABCA12, BIK, SERINC1, WAC, CYP2R1, DTWD2, ZNF816-ZNF321P, HSPA4L, DBNDD2, NOP10, MST1P2, FHIT,
ULBP1, PHYKPL, ZNF460, THAP6, FAM47E-STBD1, ZNF407-AS1, KLF13, CCNJ, ANKIB1, MARK3, MAK16, PIWIL4, TENT2, SERPINB6, ERBIN, ANKS6, FAM149B1, SLC30A9, ZBTB41, CES3, CDC42SE2, CNNM4, SLC25A32, INTS10, PLPP5,
ARFIP2, APBB2, HERPUD1, B4GALNT3, RAB6A, MRPS35, COX11, CALML4, RNF6, LONRF3, MMACHC, CCT6A2P, MED18, CLK3, HBP1, ZNG1A, ATF1, NEO1, LOC100507546, TMEM161B, DPY19L2P3, CXCL16, SNORA65, RNF19B, SIGIRR,
LOC100130172, EXOC6, SMIM26, DENND2D, MIR2110, SMC1B, TINAGL1, SMPD5, C6orf136, SLC39A4, ACSL5, GADD45A, SNORA7A, SLC20A2, DHRS4L1, CRACD, HSPA13, TOMM20L, PHACTR4, FZD3, IFNGR2, TCF7L2, GPRC5A, EIF1, MIPEPP3,
TMEM165, RFX3, TMC5, AKAP3, SLC35F6, ADO, CLINT1, CAPN7, ACAP2, IL17D, SIRT6, PLEK2, DNAJC17, CDC73, GUCA1B, CCZ1, ERVK3-1, SLC67A1, RDH10, SLC45A3, ATP5F1D, FAT1, KCP, MGC16275, TXNL1,
ZNF321P, C22orf15, MRPL42P5, NOX1, S100A4, IPMK, ZCCHC2, YAE1, EIF1B-AS1, GALK2, TMPRSS5, KDM7A, PHLDA1, AP2A2, TSGA10, PDIK1L, ZMYND11, ZNHIT2, OVCA2, RAD9B, FIS1, GAS5-AS1, TMEM128, ABHD2, U2AF1L4,
MLXIPL, TBC1D12, TAS2R5, C18orf32, CFAP53, HOXB9, PANK1, FAM120AOS, CMTM4, DNASE1L2, CASP7, BCDIN3D, CCNB3, C2orf42, GLS2, BCDIN3D-AS1, CNOT7, LOC100287329, ZNF264, ASAP2, MBNL2, MIR4658, NFKBIL1, TNFRSF12A, AGPAT5,
GHITM, KDM4A-AS1, LOC100289361, MARS1, RPP38, FNIP2, ATP2B1-AS1, ADAP1, C15orf61, LENG9, SGMS2, ZNF674-AS1, TBC1D15, HMGCL, SH2D3A, AGFG1, PIP4P1, DCP1B, ERLIN2, COLEC11, TRIP10, CENPBD2P, RHPN2, EBAG9, CPEB3,
PM20D2, KAT6A, PAXIP1-DT, PLPP2, ANXA4, COPS4, RNF145, LPCAT3, CHMP4A, AGL, DDC, S100A5, TMEM64, SNORA24, GCLC, FUT1, TOLLIP, TMEM216, C2orf15, STAT5A, MTHFD2, EDEM1, MUC3B, VHL, MIR1281,
SFR1, ATXN7, STAM, ESRRA, TMEM134, SMURF1, DORIP1, GEM, LINC01547, SERPINB1, MUC6, MID1IP1, RWDD2A, FNDC3A, NHLRC2, CHCHD10, TTC17, DNAH12, SOX9, ANO7, SEMA4B, STK40, IGFBP3, TANK, ATP1B1,
PJVK, GOLGA5, RMC1, BANP, R3HDM4, ROCK2, CFAP43, STX7, ZDHHC7, NDEL1, TRIAP1, NHLRC3, NCR3LG1, XPOT, STK4-DT, CTNNA1, MARCKSL1, FERMT1, TOR1AIP2, DNAJC22, RSPH4A, GMPPA, FUT4, NRBF2, NBEAL1,
H1-0, ACSM3, LOC283335, TMED5, ANXA11, ABLIM2, DNAJC10, GSTM4, PYCR1, PPIB, USP25, TOB1, LOC100287015, PEX26, FOXP4, LOC643072, COX10, ZHX2, TMED7-TICAM2, MACROD2, SPRED2, DCUN1D3, ST7-OT4, CNOT2, CMPK1,
TMEM59, SLC9D1, TRIM68, HACD2, ANO1, MICAL2, CLDN1, PAFAH1B2, C11orf16, SEC31A, PIK3R1, AKR7A3, WARS1, SNORD63, PKD2L2, SGMS1, TBC1D30, TPRG1L, ARAP2, RARRES1, RALGAPA1, USP24, GMDS-DT, CYC1, NR4A2,
APOL6, WDR43, PGM3, DNASE2, MYDGF

Low expression (354):
DZANK1, UBE2Q2, DTNB, MSANTD3, AGO4, TSPYL4, PFKFB4, MSANTD3-TMEFF1, C1orf216, MAGED2, FBXO9, ESD, SENP7, CKAP2, DNMT3A, GNG10, EIF2B1, HVCN1, PRPF40B, COMMD7, UBE2Q2P1, CUL4B, SCMH1, HDGFL2, NDST1,
DHX40, ANAPC15, S1PR2, ABCC5, ABHD8, COMMD4, CBX6, CD2BP2, P2RX4, TMEFF1, DNMT3B, KATNAL1, ARL14EP, TPGS2, GLYR1, MOB1B, KRABD4, MYL6B, HNRNPA1L2, UBE2E1, TMEM67, B3GAT2, SGO2, NEMP1, LOC730101,
DMAP1, LRTOMT, POLD1, TRAPPC12, LUC7L3, CLIC4, FAH, RNF114, TACC1, ZNF519, C17orf100, TBKBP1, GUSBP1, LDHA, WDR54, WASF1, KPTN, PSMD3, NCAPD2, KIF3C, DHX57, LRRC46, SPAG5, MPP2, IMPACT,
HSPH1, STMN1, KIF20A, TOP2A, ERI3, TMEM170B, E2F1, ZBTB10, CHST14, KNTC1, TCF19, BUB1B, IFT25, KPNA2, MAP4K2, SNTA1, PIAS3, SLFNL1-AS1, RBBP7, PRMT7, BBS10, DUBR, XRCC1, GOLIM4, CCHCR1,
EHMT2, TCHP, DROSHA, LINC00662, RBM12, PNN, SNN, EFHC1, TMCC2, MEX3A, KIFC1, PSMD1, TP53BP1, PLEKHG2, ZNF461, NUSAP1, PTOV1, TRA2B, UBAP2L, TBCB, DTD1, BIRC5, HAT1, KLC1, RBBP6,
CIT, SCRN2, CENPS, C2orf81, ZNF420, ASPM, NRM, KIF22, MCM5, RPGRIP1L, CTPS1, SIX4, DNTTIP2, RPA1, LIG1, DONSON, SEC63, NCAPH, MTNAP1, CDAN1, DCTN1, TTC31, RFC4, ZFC3H1, MCM8,
MCM10, ZNF579, ST3GAL5, GMNN, CHD6, AK4, PGS1, ATP5MC1, GINS2, TRAFD1, GGH, STX1B, TTI1, DDX27, CDON, ZNF518A, TPX2, LOC100133315, CENPF, AURKA, TRIP13, TMOD2, SPC24, MIR1182, TPST1,
POLQ, CHAF1A, RFC3, CIB2, WDHD1, NXPE3, FHL3, MSANTD4, PSMB4, DGCR8, MYO5A, ZNF821, DPF2, CPAP, MCM6, IL11RA, HJURP, FAM89A, STRADA, ZNF444, RDX, PPFIA4, KIF14, PRR11, CABLES2,
CDCA5, WDR35, DDX46, PLA2G4C, ODAD1, CDC45, ANAPC11, CARS2, ARL13B, KDM3A, FBXL9P, MNS1, POLA1, RACGAP1, GRAMD1A, NTAN1, ZGRF1, CDK2, PABIR2, KIFAP3, KYAT1, SPACA9, EBF4, PIN4, GABARAPL1,
TCTN2, LRFN1, PIN1, SPC25, RFC5, MLH1, SLC36A4, B3GAT3, FBXL2, ARFGAP2, LRRC45, TIMELESS, AP1M1, BUB1, SWAP70, DNAJC18, TET1, PHKG2, MCM2, FAM117A, NONO, ZNF134, ESPL1, NUDT1, BSDC1,
CDC23, DYNC2H1, RRM1, TEDC2, MSH2, MSH6, PARP2, DLGAP5, POLA2, EXO1, LOC100506844, POLE, OXCT1, ELOVL5, GNPDA2, UNKL, FIRRM, PCOLCE, FSIP1, GTF3C1, FBXW9, ZNF512B, ERCC2, SEMA4F, SUB1,
TRPC1, PER3, IPO5, CUEDC2, DPF1, PANX2, LTN1, DTL, FANCI, IDH3G, CEP131, PPIH, METTL3, DRC10, PGBD1, FNBP1, MORN2, INCENP, ACAT2, MAP3K7, C21orf58, NIPSNAP3A, NAT14, BABAM1, CLSPN,
STARD9, TPR, HPRT1, CENPA, RTL8A, CCDC14, TBC1D9, NUBPL, CDC25B, HAPLN3, GPRIN1, EME1, RHOT1, TBCEL, CCNB1, SHKBP1, GSEC, ORC6, KLHL5, UROD, GLUL, TFDP2, LMNB1, KIF23, MRE11,
IPO7, CENPK, CUL5, ARL6IP4, VKORC1, PRKD3, PCYOX1L, SNAPIN, POLG, DISC1, LITAF, ZWINT, MTERF1, SNRNP25, LRIF1, ODAD3, TCTN1, MFGE8, BAG6, TK1, NPR1, TMPRSS6, RAB3GAP2, CCDC167, STIMATE,
AARS2, RNASEH2A, NASP, SEPTIN7
